positive regulation of glycoprotein metabolic process
Macaca mulatta, Gene Ontology annotations

Any process that activates or increases the frequency, rate or extent of glycoprotein metabolic process.

Identifier: GO:1903020
Synonyms: positive regulation of glycoprotein metabolism; up regulation of glycoprotein metabolic process; up regulation of glycoprotein metabolism; up-regulation of glycoprotein metabolic process; up-regulation of glycoprotein metabolism; upregulation of glycoprotein metabolic process
Parent terms: is a positive regulation of protein metabolic process; is a regulation of glycoprotein metabolic process
Regulates: positively regulates glycoprotein metabolic process
Child terms with annotated genes: positive regulation of glycoprotein biosynthetic process (9)
Aspect: biological process
Evidence codes: IEA electronic annotation

Genes annotated directly (3):
- RAB1A (RAB1A, member RAS oncogene family): involved in, IEA
- RAB1B (RAB1B, member RAS oncogene family): involved in, IEA
- LOC114669717 (ras-related protein Rab-1B): involved in, IEA

Further genes annotated to more specific terms (9):
RAMP1, PLCB1, PXYLP1, SOAT1, IGF1, RECK, CTNNB1, ABCA2, TCF7L2
